Organism: Homo sapiens
Source: TFLink, small-scale evidence

Targets (4):
- AR (androgen receptor): inferred by curator [TRRUST]; PMID 29087512, 18156210, 16110473
- KLK3 (kallikrein related peptidase 3): inferred by curator [TRRUST]; PMID 18649734, 29087512
- KLKB1 (kallikrein B1): inferred by curator [TRRUST]; PMID 18649734, 29087512
- TFF1 (trefoil factor 1): inferred by curator [TRRUST]; PMID 15772083, 29087512

Transcription factor: NCOA4 (nuclear receptor coactivator 4)
